Organism: Homo sapiens
Source: Harmonizome
Protein-protein interactions from low-throughput or high-throughput studies aggregated by Pathway Commons from the following databases: Reactome, NCI Pathways, PhosphoSite, HumanCyc, HPRD, PANTHER, DIP, BioGRID, IntAct, BIND, Transfac, MiRTarBase, Drugbank, Recon X, Comparative Toxicogenomics Database, and KEGG

CDK1, HDAC1, PIN1, PLK1, SIN3B, TRAF3 (MYT1; myelin transcription factor 1. The protein encoded by this gene is a member of a family of neural specific, zinc finger-containing DNA-binding proteins. The protein binds to the promoter regions of proteolipid proteins of the central nervous system and plays a role in the developing nervous system. [provided by RefSeq, Jul 2008] (NCBI Entrez Gene Database, 4661))
CREB3, UBC (C16orf58; chromosome 16 open reading frame 58. This gene encodes a putative transmembrane protein containing a conserved DUF647 domain that may be involved in protein-protein interaction. The encoded protein is related to a plant protein that participates in ultraviolet B light-sensing during root morphogenesis. [provided by RefSeq, Feb 2013] (NCBI Entrez Gene Database, 64755))
PPP1CC (C9orf50; chromosome 9 open reading frame 50.  (NCBI Entrez Gene Database, 375759))
FEZ1, FEZ2, KDM1A, UBC (C16orf59; chromosome 16 open reading frame 59.  (NCBI Entrez Gene Database, 80178))
DLL1, NRF1, UBC (CNKSR3; CNKSR family member 3.  (NCBI Entrez Gene Database, 154043))
APP (C15orf43; chromosome 15 open reading frame 43.  (NCBI Entrez Gene Database, 145645))
AGT (CPA3; carboxypeptidase A3 (mast cell). Three different forms of human pancreatic procarboxypeptidase A have been isolated. This gene encodes a form which is obtained as a binary complex of a procarboxypeptidase A with proproteinase E and functions as a secretory granule metalloexopeptidase. [provided by RefSeq, Jan 2009] (NCBI Entrez Gene Database, 1359))
CYB5A, ZBTB26 (CYP2W1; cytochrome P450, family 2, subfamily W, polypeptide 1. This gene encodes a member of the cytochrome P450 superfamily of enzymes. The cytochrome P450 proteins are monooxygenases which catalyze many reactions involved in drug metabolism and synthesis of cholesterol, steroids and other lipids. [provided by RefSeq, Jul 2008] (NCBI Entrez Gene Database, 54905))
APP (C7orf31; chromosome 7 open reading frame 31.  (NCBI Entrez Gene Database, 136895))
CEACAM1, CEACAM6 (CEACAM7; carcinoembryonic antigen-related cell adhesion molecule 7.  (NCBI Entrez Gene Database, 1087))
APP (C1orf115; chromosome 1 open reading frame 115.  (NCBI Entrez Gene Database, 79762))
NRF1 (C1orf74; chromosome 1 open reading frame 74.  (NCBI Entrez Gene Database, 148304))
NID1, UBC (PLXDC1; plexin domain containing 1.  (NCBI Entrez Gene Database, 57125))
UBC (CMPK2; cytidine monophosphate (UMP-CMP) kinase 2, mitochondrial. This gene encodes one of the enzymes in the nucleotide synthesis salvage pathway that may participate in terminal differentiation of monocytic cells. Multiple transcript variants encoding different isoforms have been found for this gene. [provided by RefSeq, Feb 2012] (NCBI Entrez Gene Database, 129607))
EHMT2, EWSR1, EZH2, SUZ12, UBC (C10orf12; chromosome 10 open reading frame 12.  (NCBI Entrez Gene Database, 26148))
FBXO6, UBC (C6orf89; chromosome 6 open reading frame 89.  (NCBI Entrez Gene Database, 221477))
IKZF1, NR2F1, NR2F6, TRIP13 (MPPED2; metallophosphoesterase domain containing 2. This gene likely encodes a metallophosphoesterase. The encoded protein may play a role a brain development. Alternatively spliced transcript variants have been described. [provided by RefSeq, Feb 2009] (NCBI Entrez Gene Database, 744))
FZD3, HNF4A, IGSF21, PTN, SETDB1, UNC119 (GIPC2; GIPC PDZ domain containing family, member 2.  (NCBI Entrez Gene Database, 54810))
APP, FRA10AC1, HNF4A, NEDD8, SUMO1, UBC (C21orf33; chromosome 21 open reading frame 33. This gene encodes a potential mitochondrial protein that is a member of the DJ-1/PfpI gene family. This protein is overexpressed in fetal Down syndrome brain. Alternate splicing results in multiple transcript variants. [provided by RefSeq, May 2010] (NCBI Entrez Gene Database, 8209))
NUS1 (C10orf95; chromosome 10 open reading frame 95.  (NCBI Entrez Gene Database, 79946))
CCDC85B, KDM1A, MDFI, NRF1 (C8orf48; chromosome 8 open reading frame 48.  (NCBI Entrez Gene Database, 157773))
UBC (C7orf55; chromosome 7 open reading frame 55.  (NCBI Entrez Gene Database, 154791))
COPS5 (C10orf55; chromosome 10 open reading frame 55.  (NCBI Entrez Gene Database, 414236))
ORAI1, STIM1, TRPC3, UBC (ORAI3; ORAI calcium release-activated calcium modulator 3.  (NCBI Entrez Gene Database, 93129))
APP, UBC (C1orf112; chromosome 1 open reading frame 112.  (NCBI Entrez Gene Database, 55732))
CACNA1F (CABP4; calcium binding protein 4. This gene encodes a member of the CABP family of calcium binding protein characterized by four EF-hand motifs. Mutations in this gene are associated with congenital stationary night blindness type 2B. Three transcript variants encoding two different isoforms have been found for this gene. [provided by RefSeq, Jul 2014] (NCBI Entrez Gene Database, 57010))
CAND1, PAK1, SUMO1, UBC (C5orf42; chromosome 5 open reading frame 42. The protein encoded by this gene has putative coiled-coil domains and may be a transmembrane protein. Defects in this gene are a cause of Joubert syndrome (JBTS). [provided by RefSeq, May 2012] (NCBI Entrez Gene Database, 65250))
E2F1, TAF1, UBC (C12orf4; chromosome 12 open reading frame 4.  (NCBI Entrez Gene Database, 57102))
PPP3CA, UNC119 (C16orf74; chromosome 16 open reading frame 74.  (NCBI Entrez Gene Database, 404550))
PLSCR1, SMAD3, UBC (C10orf54; chromosome 10 open reading frame 54.  (NCBI Entrez Gene Database, 64115))

Collection: Pathway Commons Protein-Protein Interactions
